error-free postreplication DNA repair
Schizosaccharomyces pombe, Gene Ontology annotations

The conversion of DNA-damage induced single-stranded gaps into large molecular weight DNA via processes such as template switching, which does not remove the replication-blocking lesions but does not increase the endogenous mutation rate.

Identifier: GO:0042275
Synonyms: error-free PRR
Parent terms: is a DNA damage tolerance
Aspect: biological process
Evidence codes: ISS sequence or structural similarity

Genes annotated directly (1):
- rad8 (ATP-dependent chromatin remodeller/ubiquitin-protein ligase E3 Rad8): involved in, ISS
